Organism: Homo sapiens
Source: Harmonizome dataset KEGG Pathways
Set type: pathway
Association: protein-pathway associations from curated pathways
Measurement: association by literature curation

Genes (64):
- CCNE2 (cyclin E2)
- FAS (Fas cell surface death receptor)
- TNFRSF10B (TNF receptor superfamily member 10b)
- RRM2 (ribonucleotide reductase regulatory subunit M2)
- GADD45G (growth arrest and DNA damage inducible gamma)
- GADD45A (growth arrest and DNA damage inducible alpha)
- ATM (ATM serine/threonine kinase)
- CCNB2 (cyclin B2)
- RCHY1 (ring finger and CHY zinc finger domain containing 1)
- BID (BH3 interacting domain death agonist)
- RPRM (reprimo, TP53 dependent G2 arrest mediator homolog)
- ZMAT3 (zinc finger matrin-type 3)
- BBC3 (BCL2 binding component 3)
- PTEN (phosphatase and tensin homolog)
- TP73 (tumor protein p73)
- GTSE1 (G2 and S-phase expressed 1)
- CDK2 (cyclin dependent kinase 2)
- RRM2B (ribonucleotide reductase regulatory TP53 inducible subunit M2B)
- CASP8 (caspase 8)
- CDK4 (cyclin dependent kinase 4)
- CDKN2A (cyclin dependent kinase inhibitor 2A)
- SESN3 (sestrin 3)
- PPM1D (protein phosphatase, Mg2+/Mn2+ dependent 1D)
- CCND2 (cyclin D2)
- APAF1 (apoptotic peptidase activating factor 1)
- THBS1 (thrombospondin 1)
- CHEK1 (checkpoint kinase 1)
- CCNB3 (cyclin B3)
- CYCS (cytochrome c, somatic)
- CASP3 (caspase 3)
- CCNE1 (cyclin E1)
- CCND3 (cyclin D3)
- DDB2 (damage specific DNA binding protein 2)
- SIAH1 (siah E3 ubiquitin protein ligase 1)
- EI24 (EI24 autophagy associated transmembrane protein)
- SFN (stratifin)
- PMAIP1 (phorbol-12-myristate-13-acetate-induced protein 1)
- TSC2 (TSC complex subunit 2)
- SESN1 (sestrin 1)
- CDKN1A (cyclin dependent kinase inhibitor 1A)
- BAX (BCL2 associated X, apoptosis regulator)
- IGF1 (insulin like growth factor 1)
- CCNG2 (cyclin G2)
- CDK6 (cyclin dependent kinase 6)
- CD82 (CD82 molecule)
- COP1 (COP1 E3 ubiquitin ligase)
- ATR (ATR checkpoint kinase)
- GADD45B (growth arrest and DNA damage inducible beta)
- MDM4 (MDM4 regulator of p53)
- SERPINB5 (serpin family B member 5)
- ADGRB1 (adhesion G protein-coupled receptor B1)
- IGFBP3 (insulin like growth factor binding protein 3)
- CCND1 (cyclin D1)
- PERP (p53 apoptosis effector related to PMP22)
- TP53 (tumor protein p53)
- STEAP3 (STEAP3 metalloreductase)
- CCNB1 (cyclin B1)
- CASP9 (caspase 9)
- MDM2 (MDM2 proto-oncogene)
- SERPINE1 (serpin family E member 1)
- SESN2 (sestrin 2)
- CHEK2 (checkpoint kinase 2)
- CCNG1 (cyclin G1)
- TP53I3 (tumor protein p53 inducible protein 3)

Set: p53 signaling pathway
p53 transcription factor is a tumor suppressor frequently mutated in cancer. p53 is at the hub of many signaling and regulatory pathways. In response to various stresses, it promotes apoptosis, cell cycle arrest and other defense pathways via transcription dependent as well as independent routes. A key regulator of p53 is Mdm2. Mdm2 is a transcriptional target of p53 thus providing a negative feedback loop. (Pathway Ontology, PW_0000718)
Link: http://www.genome.jp/kegg/pathway/hsa/hsa04115.html
